Set: KP4
Species: Homo sapiens
Database: Harmonizome dataset Achilles Cell Line Gene Essentiality Profiles
Description: A immortal human cell line cell that has the characteristics: Pancreatic ductal cell carcinoma. Mother cell line of KP4-1, -2, and -3. (Cell Line Ontology, CLO_0050109)
Set type: cell line
Association: gene-cell line associations by sensitivity of cell line to gene knockdown
Measurement: relative cell proliferation

Increased fitness (131):
EIF3E, EBAG9, SIRT2, GARS1, CBFA2T3, RYR1, ADCY2, RAB9A, MGMT, SERTAD3, XRN2, IL17C, PTPN6, DCP1B, ALS2CL, CTU1, MED28, FGF17, FGD4, MKRN1, ATP13A2, LEFTY1, POLR2A, SSX3, NRG1,
SPTLC1, KRT73, RNF167, ARF1, U2AF1L4, TAS2R31, CITED4, IL36A, ZNF513, CCND2, IREB2, ASAH2, USP1, SH3TC1, PREB, LOC441528, ZNF729, CBX2, DSG1, STX12, ACOX1, ZNF624, RHOG, HS6ST1, PLXNB2,
H1-7, PCDHB10, HLA-C, GH2, SLC25A22, ZNF25, FOSL2, SOX10, KDM4C, ZNF696, SIN3A, TSC2, MPG, ROGDI, ZNF525, PDPK1, RHBDD2, DCP1A, ACSS1, PLPPR3, DDX17, CES1, S1PR3, IFT57, CLTA,
PHB2, SSX2, MOS, SPRY4, PLSCR3, IRF4, SBNO1, ZNF253, ZNF48, MFHAS1, ANP32B, GNGT2, PSMA3, PNPLA6, SOS2, DIO2, PKN3, CD248, CLCN1, TRIML1, SNRNP200, MSL2, NME6, BIRC5, SLC26A9,
DIMT1, EPB41, MAB21L2, TPMT, KDM3B, COMT, OR5M1, ARCN1, PRPF8, DNAJC6, HHEX, EGFL6, ZNF672, ORM2, UIMC1, ZNF813, ZSCAN10, IRX3, SSX2B, NGF, BDH2, LGI1, CDX4, BNC2, LSM7,
DCN, DLST, GRIA2, RYR2, EIF2B4, DDX3X

Decreased fitness (110):
- PTPRM (protein tyrosine phosphatase receptor type M)
- SYCP2L (synaptonemal complex protein 2 like)
- RAPH1 (Ras association (RalGDS/AF-6) and pleckstrin homology domains 1)
- QARS
- MEF2C (myocyte enhancer factor 2C)
- ZNF628 (zinc finger protein 628)
- MAP3K7 (mitogen-activated protein kinase kinase kinase 7)
- QTRT2 (queuine tRNA-ribosyltransferase accessory subunit 2)
- COPS2 (COP9 signalosome subunit 2)
- UGT2B4 (UDP glucuronosyltransferase family 2 member B4)
- PRKAB2 (protein kinase AMP-activated non-catalytic subunit beta 2)
- ATP1A4 (ATPase Na+/K+ transporting subunit alpha 4)
- STK32A (serine/threonine kinase 32A)
- EIF2AK3 (eukaryotic translation initiation factor 2 alpha kinase 3)
- SLC25A23 (solute carrier family 25 member 23)
- NOTCH2 (notch receptor 2)
- SOX30 (SRY-box transcription factor 30)
- GSR (glutathione-disulfide reductase)
- MEST (mesoderm specific transcript)
- EPCAM (epithelial cell adhesion molecule)
- BBS4 (Bardet-Biedl syndrome 4)
- MDH1B (malate dehydrogenase 1B)
- PABPC1 (poly(A) binding protein cytoplasmic 1)
- NUCB1 (nucleobindin 1)
- ADGRG6 (adhesion G protein-coupled receptor G6)
- MTRR (5-methyltetrahydrofolate-homocysteine methyltransferase reductase)
- PLAU (plasminogen activator, urokinase)
- PIP5K1C (phosphatidylinositol-4-phosphate 5-kinase type 1 gamma)
- AKR1C3 (aldo-keto reductase family 1 member C3)
- SKAP1 (src kinase associated phosphoprotein 1)
- CLK1 (CDC like kinase 1)
- NUP107 (nucleoporin 107)
- CRELD1 (CRELD disulfide isomerase 1)
- GATAD1 (GATA zinc finger domain containing 1)
- ACAT1 (acetyl-CoA acetyltransferase 1)
- IRF9 (interferon regulatory factor 9)
- HRG (histidine rich glycoprotein)
- CEPT1 (choline/ethanolamine phosphotransferase 1)
- C1RL (complement C1r subcomponent like)
- SMARCC1 (SWI/SNF related BAF chromatin remodeling complex subunit C1)
- BPTF (bromodomain PHD finger transcription factor)
- TXNDC5 (thioredoxin domain containing 5)
- CCND1 (cyclin D1)
- HLA-DRB3 (major histocompatibility complex, class II, DR beta 3)
- PRICKLE4 (prickle planar cell polarity protein 4)
- NKX2-5 (NK2 homeobox 5)
- IFNA10 (interferon alpha 10)
- TMPRSS11B (transmembrane serine protease 11B)
- ADGRE1 (adhesion G protein-coupled receptor E1)
- AGTRAP (angiotensin II receptor associated protein)
- SERPINA6 (serpin family A member 6)
- TAF4 (TATA-box binding protein associated factor 4)
- PPIA (peptidylprolyl isomerase A)
- MYO3B (myosin IIIB)
- FUBP3 (far upstream element binding protein 3)
- PAX9 (paired box 9)
- ST3GAL1 (ST3 beta-galactoside alpha-2,3-sialyltransferase 1)
- UBE2H (ubiquitin conjugating enzyme E2 H)
- ALG8 (ALG8 alpha-1,3-glucosyltransferase)
- TMEM234 (transmembrane protein 234)
- STX5 (syntaxin 5)
- ZFP62 (ZFP62 zinc finger protein)
- GAB1 (GRB2 associated binding protein 1)
- SLX9 (SLX9 ribosome biogenesis factor)
- GNA13 (G protein subunit alpha 13)
- CARD14 (caspase recruitment domain family member 14)
- GYS1 (glycogen synthase 1)
- CLEC7A (C-type lectin domain containing 7A)
- PIK3C2G (phosphatidylinositol-4-phosphate 3-kinase catalytic subunit type 2 gamma)
- RPL7 (ribosomal protein L7)
- MORC1 (MORC family CW-type zinc finger 1)
- SGK1 (serum/glucocorticoid regulated kinase 1)
- PRPF19 (pre-mRNA processing factor 19)
- LILRA4 (leukocyte immunoglobulin like receptor A4)
- SFTPB (surfactant protein B)
- RNF152 (ring finger protein 152)
- DKK3 (dickkopf Wnt signaling pathway inhibitor 3)
- NTF3 (neurotrophin 3)
- FBXO27 (F-box protein 27)
- PISD (phosphatidylserine decarboxylase)
- TNFAIP8 (TNF alpha induced protein 8)
- ABHD16A (abhydrolase domain containing 16A, phospholipase)
- THRAP3 (thyroid hormone receptor associated protein 3)
- CTDNEP1 (CTD nuclear envelope phosphatase 1)
- ACTN4 (actinin alpha 4)
- ZNF484 (zinc finger protein 484)
- CCL7 (C-C motif chemokine ligand 7)
- CREG1 (cellular repressor of E1A stimulated genes 1)
- ARL3 (ARF like GTPase 3)
- IFNA17 (interferon alpha 17)
- KIR3DL2 (killer cell immunoglobulin like receptor, three Ig domains and long cytoplasmic tail 2)
- SYT11 (synaptotagmin 11)
- RAB35 (RAB35, member RAS oncogene family)
- PRDM16 (PR/SET domain 16)
- TM9SF2 (transmembrane 9 superfamily member 2)
- MC3R (melanocortin 3 receptor)
- THOP1 (thimet oligopeptidase 1)
- OR2G2 (olfactory receptor family 2 subfamily G member 2)
- PREPL (prolyl endopeptidase like)
- CRYBB1 (crystallin beta B1)
- OR1B1 (olfactory receptor family 1 subfamily B member 1)
- ACKR5 (atypical chemokine receptor 5)
- PRKACG (protein kinase cAMP-activated catalytic subunit gamma)
- JAK3 (Janus kinase 3)
- GRAP2 (GRB2 related adaptor protein 2)
- ST3GAL5 (ST3 beta-galactoside alpha-2,3-sialyltransferase 5)
- H2AC13 (H2A clustered histone 13)
- TRPV5 (transient receptor potential cation channel subfamily V member 5)
- MCM3 (minichromosome maintenance complex component 3)
- IL27RA (interleukin 27 receptor subunit alpha)
